# hypogynial tooth

Organism: Drosophila melanogaster
Source: FlyBase phenotype annotations (phenotypic class, or the anatomical structure affected)

Peg-like tooth on the outer surface of a hypogynial valve (McQueen et al., 2022). There are 11-17 on each side (McQueen et al., 2022). It is mono-innervated by a mechanosensory neuron (Shao et al., 2019).

Genes whose perturbation gives this phenotype (8):
- wg (wingless): wg<Act5C.PS> PMID:9799432
- sx (sexcombless): sx<1> PMID:28305057
- sim (single-minded): sim<J1-47> PMID:12221007
- hh (hedgehog): hh<αTub84B.PB> PMID:9799432; hh<4> PMID:9799432; hh<lacZ> PMID:9799432; 1 more
- dpp (decapentaplegic): dpp<10638> PMID:9799432; dpp<d6> PMID:9799432; dpp<αTub84B.PZ> PMID:9799432; 2 more
- en (engrailed): en<αTub84B.PZ> PMID:9799432
- Abd-B (Abdominal B): Abd-B<64> (ectopic) PMID:10648236
- Pka-C1 (Protein kinase, cAMP-dependent, catalytic subunit 1): Pka-C1<B3> PMID:9006081

Identifier: FBbt:00004466
Synonyms: external sensory bristle of the vaginal plate; gonopod thorn bristle; hypogynial conical peg; hypogynial hairlike sensillum; hypogynial peg sensillum; hypogynial peg-like bristle
Parent terms: is a hypogynial bristle
